SMAD3
Homo sapiens, Harmonizome dataset Hub Proteins Protein-Protein Interactions

SMAD family member 3. The protein encoded by this gene belongs to the SMAD, a family of proteins similar to the gene products of the Drosophila gene 'mothers against decapentaplegic' (Mad) and the C. elegans gene Sma. SMAD proteins are signal transducers and transcriptional modulators that mediate multiple signaling pathways. This protein functions as a transcriptional modulator activated by transforming growth factor-beta and is thought to play a role in the regulation of carcinogenesis. [provided by RefSeq, Apr 2009] (NCBI Entrez Gene Database, 4088)

Link: http://www.ncbi.nlm.nih.gov/gene/4088
Set type: hub protein
Association: protein-hub protein associations from aggregated protein-protein interaction data
Measurement: association by data aggregation

Genes (314):
ACTB, ACVR1, ACVR1B, ACVR1C, ACVRL1, AGL, AHSG, AKT1, ANAPC10, ANK3, AR, ARHGEF6, ARHGEF7, ARID1A, ATF2, ATF3, ATXN2L, AXIN1, AXIN2, BMP7, BPTF, BRCA1, BRCA2, BTRC, BUB3,
C1orf116, CAMK2G, CCDC186, CDC16, CDC25A, CDC27, CDK11A, CDK2, CDK4, CDK8, CDK9, CEBPA, CEBPB, CEBPD, CFDP1, CHD8, CITED2, CLASRP, CREBBP, CRK, CSH2, CSNK1D, CSNK1G2, CTCF, CTNNB1,
CUL1, CXXC5, CYP11A1, DAB2, DACH1, DCAF7, DDX5, DHX8, DNAJA2, DOCK9, DVL1, DYRK1A, E2F4, E2F5, EBI3, EGR1, EID2, EIF4ENIF1, ELAC2, EP300, EPAS1, EPB41, EPB41L5, ERBIN, ESR1,
ESR2, ETS1, F2RL2, FBLN2, FBXO3, FHL1, FHL2, FHL3, FLI1, FLNA, FOS, FOXG1, FOXH1, FOXL2, FOXO1, FOXO3, FOXO4, GGA1, GLI3, GMEB1, GRB2, GRIP1, GSC, GSK3B, GTF2IRD1,
HDAC1, HDAC4, HDAC5, HEY1, HEYL, HGS, HIF1A, HIPK2, HIVEP1, HMGA2, HNF4A, HOXC11, HSPA1A, HSPA4, IL36RN, IL37, IRF7, IRS1, ITCH, ITGB4, JPH1, JPH3, JUN, JUNB, JUND,
KANSL1, KAT2A, KAT2B, KDM2A, KDM5C, KLF5, KLHL9, KMT2B, KPNB1, KRT10, KRT2, LEF1, LEMD3, LMNA, LRCH1, MAGI2, MAP2K3, MAP3K7, MAPK1, MAPK14, MAPK8, MAPK9, MAX, MBD1, MCM3AP,
MDM4, MECOM, MED15, MED24, MED6, MELK, MEN1, MTF2, MYC, MYO5B, MYOCD, MYOD1, NCOA3, NCOA6, NEDD4, NEDD9, NF1, NFYC, NHERF2, NOTCH1, NOTCH4, NR3C1, NUP153, NUP214, ODC1,
OPA1, PABPC1, PAEP, PAPPA, PARD3, PARD3B, PAX8, PCDH1, PEX6, PIAS3, PIAS4, PIN1, PITX1, PITX2, PJA1, PLAG1, PLAGL1, PLK2, PML, PPM1A, PPP2R1A, PPP2R2D, PRDM16, PRDM4, PRG2,
PRKACB, PRKAR1B, PRKAR2A, PRKCA, PRTN3, PSMD11, PSPC1, PTPN6, PYGL, RAB11FIP5, RAB38, RANBP9, RARG, RASD2, RASL12, RBL1, RBX1, RGS3, RIT1, RNF111, RPL3, RPL4, RPLP0, RPS6KA3, RPSAP15,
RRAS2, RSPH3, RUNX1, RUNX2, RUNX3, S100A4, SACK1G, SAP130, SF3A1, SF3B2, SH2D2A, SIK3, SIN3A, SKI, SKIL, SLC25A12, SMAD1, SMAD2, SMAD3, SMAD4, SMAD5, SMAD6, SMAD7, SMAD9, SMARCA4,
SMARCC1, SMARCC2, SMURF1, SMURF2, SNRNP70, SNW1, SOCS3, SOX9, SP1, SPTBN1, SQOR, SQSTM1, SRC, SREBF2, SRY, SS18L1, ST6GALNAC2, STRAP, STUB1, SVEP1, TCP1, TFE3, TGFB1, TGFBR1, TGFBR2,
TGIF1, TGIF2, TGM2, TMED1, TOB1, TP53, TP63, TP73, TPM3, TRIM33, TRIM35, TSC2, U2AF2, UBC, UCHL5, USP7, USP9X, VAV2, VDR, VIM, VSIR, WEE1, WWP1, WWP2, XRCC6,
YBX1, YTHDF2, YY1, ZBTB16, ZBTB3, ZDHHC4, ZEB1, ZEB2, ZFYVE16, ZFYVE9, ZMYM2, ZNF329, ZNF8, ZNF83
